# decreased myocardial fiber mitochondrial DNA content

Organism: Mus musculus
Source: Mouse Genome Informatics, Mammalian Phenotype annotations of single-gene genotypes

less than expected amount of DNA contained within the mitochondria of a myocardial fiber

Genes whose perturbation gives this phenotype (5):
- Chchd10 (coiled-coil-helix-coiled-coil-helix domain containing 10): Chchd10<em3Dpn>/Chchd10<em3Dpn> PMID:35700042
- Dguok (deoxyguanosine kinase): Dguok<tm1.1Anka>/Dguok<tm1.1Anka> PMID:31127938
- Mto1 (mitochondrial tRNA translation optimization 1): Mto1<Gt(G019A03)Wrst>/Mto1<Gt(G019A03)Wrst> PMID:25506927
- Sucla2 (succinate-Coenzyme A ligase, ADP-forming, beta subunit): Sucla2<Gt(IST10208H1)Tigm>/Sucla2<+> PMID:27496549
- Tk2 (thymidine kinase 2, mitochondrial): Tk2<tm1Mihi>/Tk2<tm1Mihi> PMID:20940150

Identifier: MP:0014390
Synonyms: decreased adult cardiomyocyte mtDNA amount; decreased myocardial fiber mitochondrial genome size; reduced myocardial fiber mitochondrial DNA content
Parent terms: is a abnormal myocardial fiber mitochondrial morphology; is a decreased muscle fiber mitochondrial DNA content
